Organism: Homo sapiens
Source: Probes & Drugs

Targets (8):
- CHRM2 (cholinergic receptor muscarinic 2): biochemical pActivity 8.57
- CHRM3 (cholinergic receptor muscarinic 3): biochemical pActivity 8.59
- BLM (BLM RecQ like helicase): biochemical pActivity 7.0
- NFO: biochemical pActivity 6.2
- CHRM1 (cholinergic receptor muscarinic 1): biochemical pActivity 8.6
- AMPC: biochemical pActivity 4.45
- SMN1 (survival of motor neuron 1, telomeric): biochemical pActivity 8.05
- MACHR-A: biochemical pActivity 8.68

Compound: METHYLATROPINE
